microRNA set: RUNX1T1
Species: Homo sapiens
Database: miEAA, NPInter mature

microRNAs (9):
- hsa-miR-1255a
- hsa-miR-1255b-5p
- hsa-miR-148b-3p
- hsa-miR-218-1-3p
- hsa-miR-29a-3p
- hsa-miR-29b-2-5p
- hsa-miR-29c-3p
- hsa-miR-4277
- hsa-miR-511-5p
